Gene list: Fatty Acid Synthase (FASN) Signaling
Species: Homo sapiens
Database: Enrichr library Elsevier Pathway Collection
Set type: genes taking part in a curated pathway
Resource: http://www.transgene.ru/disease-pathways/

Genes (16):
- AKT1 (AKT serine/threonine kinase 1)
- CDKN1B (cyclin dependent kinase inhibitor 1B)
- CEBPA (CCAAT enhancer binding protein alpha)
- FASN (fatty acid synthase)
- GSK3B (glycogen synthase kinase 3 beta)
- KLF5 (KLF transcription factor 5)
- MAPK1 (mitogen-activated protein kinase 1)
- MAPK3 (mitogen-activated protein kinase 3)
- MET (MET proto-oncogene, receptor tyrosine kinase)
- NR1H3 (nuclear receptor subfamily 1 group H member 3)
- PPARG (peroxisome proliferator activated receptor gamma)
- SKP2 (S-phase kinase associated protein 2)
- SP1 (Sp1 transcription factor)
- SREBF1 (sterol regulatory element binding transcription factor 1)
- STAT5A (signal transducer and activator of transcription 5A)
- USP2 (ubiquitin specific peptidase 2)
